Phenotype: sensitive to micafungin
Species: Schizosaccharomyces pombe
Database: PomBase single-locus phenotype annotations
Description: A phenotype observed in the vegetative growth phase of the life cycle in which cells show increased sensitivity to micafungin. Cells stop growing (and may die) at a concentration of micafungin that allows wild type cells to grow.
Identifier: FYPO:0002641
Synonyms: hypersensitive to micafungin; sensitive to micafungin during vegetative growth
Parent terms: is a increased sensitivity to chemical during vegetative growth

Genes whose perturbation gives this phenotype (120):
- aah3 (GPI-anchored glycosyl hydrolase family 13 protein): aah3delta (deletion, cell growth assay) PMID:22252817
- abo1 (ATPase histone chaperone Abo1): abo1delta (deletion, cell growth assay) PMID:23738021
- ada2 (SAGA complex subunit Ada2): ada2delta (deletion, cell growth assay) PMID:23738021
- apl6 (AP-3 adaptor complex subunit Apl6): apl6delta (deletion, cell growth assay) PMID:21850271; apl6delta (deletion, cell growth assay) PMID:22252817
- apm1 (AP-1 complex subunit mu): apm1delta (deletion, cell growth assay) PMID:22252817; apm1delta (deletion, cell growth assay) PMID:17287531
- apm3 (AP-3 adaptor complex subunit Apm3): apm3delta (deletion, cell growth assay) PMID:22252817
- aps3 (AP-3 adaptor complex subunit Aps3): aps3delta (deletion, cell growth assay) PMID:21850271; aps3delta (deletion, cell growth assay) PMID:22252817
- arp42 (SWI/SNF and RSC complex subunit Arp42): arp42delta (deletion, cell growth assay) PMID:23738021
- atf1 (Atf-CREB family transcription factor Atf1): atf1delta (deletion, cell growth assay) PMID:17881729
- ath1 (ataxin-2-like protein): ath1delta (deletion, cell growth assay) PMID:23738021
- brl2 (histone H2B-K119 ubiquitin ligase complex (HULC) subunit, ubiquitin-protein ligase E3 Brl2): brl2delta (deletion, cell growth assay) PMID:22252817
- caf1 (CCR4-NOT core DEDD family RNase subunit Caf1): caf1delta (deletion, cell growth assay) PMID:23738021
- cbp1 (ARS-binding protein Cbp1): cbp1delta (deletion, cell growth assay) PMID:23738021
- ccq1 (shelterin complex HEAT repeat subunit Ccq1): ccq1delta (deletion, cell growth assay) PMID:23738021
- ccr1 (NADPH--hemoprotein reductase): ccr1delta (deletion, cell growth assay) PMID:32571823; ccr1-1 (amino_acid_mutation, Not assayed or wild type, cell growth assay) PMID:32571823
- ccr4 (CCR4-Not complex subunit Ccr4): ccr4delta (deletion, cell growth assay) PMID:22252817; ccr4delta (deletion, cell growth assay) PMID:23738021
- cdt2 (WD repeat protein Cdt2): cdt2delta (deletion, cell growth assay) PMID:22252817; cdt2delta (deletion, cell growth assay) PMID:23738021
- cip2 (RNA-binding protein Cip2): cip2delta (deletion, cell growth assay) PMID:22252817
- coq12 (NADH-dependent flavin oxidoreductase): coq12delta (deletion, cell growth assay) PMID:22252817
- cph1 (Clr6 histone deacetylase-associated PHD protein-1 Cph1): cph1delta (deletion, cell growth assay) PMID:22252817
- cyb502 (cytochrome b5): cyb502delta (deletion, cell growth assay) PMID:21850271
- ddb1 (protein Ddb1): ddb1delta (deletion, cell growth assay) PMID:22252817
- dre4 (splicing-associated factor Dre4): dre4delta (deletion, cell growth assay) PMID:23738021
- elp1 (elongator subunit Iki3): elp1delta (deletion, cell growth assay) PMID:22252817
- end4 (clathrin adaptor End4): end4delta (deletion, cell growth assay) PMID:22252817
- ent3 (ENTH/VHS domain-containing protein Ent3): ent3delta (deletion, cell growth assay) PMID:22252817
- erd1 (EXS domain-containing protein): erd1delta (deletion, cell growth assay) PMID:22252817
- erg4 (C-24(28) sterol reductase Erg4): erg4delta (deletion, cell growth assay) PMID:22252817
- exo2 (exonuclease II Exo2): exo2delta (deletion, cell growth assay) PMID:23738021
- fbh1 (DNA helicase I, ubiquitin ligase F-box adaptor Fbh1): fbh1delta (deletion, cell growth assay) PMID:23738021
- gga22 (adaptin): gga22delta (deletion, cell growth assay) PMID:22252817
- git1 (C2 domain protein Git1): git1delta (deletion, cell growth assay) PMID:22252817
- gos1 (SNARE protein Gos1): gos1delta (deletion, cell growth assay) PMID:22252817
- gpa2 (heterotrimeric G protein alpha-2 subunit Gpa2): gpa2delta (deletion, cell growth assay) PMID:22252817
- gyp1 (GTPase-activating protein Gyp1): gyp1delta (deletion, cell growth assay) PMID:21850271
- hap2 (Ino80 complex subunit): hap2delta (deletion, cell growth assay) PMID:23738021
- hrp3 (CHD family chromatin remodeller Hrp3): hrp3delta (deletion, cell growth assay) PMID:23738021
- irc6 (recombination protein Irc6): irc6delta (deletion, cell growth assay) PMID:22252817
- its8 (pig-N family GPI synthesis protein): its8-1 (amino_acid_mutation, Not assayed or wild type, cell growth assay) PMID:17881729
- iws1 (transcription elongation factor complex subunit Iws1): iws1delta (deletion, cell growth assay) PMID:22252817
- kti12 (elongator complex-associated protein Kti2): kti12delta (deletion, cell growth assay) PMID:22252817
- lsd1 (histone demethylase SWIRM1): lsd1delta (deletion, cell growth assay) PMID:22252817
- lsg1 (Lsk1 complex gamma subunit lsg1): lsg1delta (deletion, cell growth assay) PMID:21850271
- mbx2 (MADS-box transcription factor): mbx2delta (deletion, cell growth assay) PMID:17881729
- mde10 (ADAM family peptidase Mde10): mde10delta (deletion, cell growth assay) PMID:23738021
- med10 (mediator complex subunit Med10): med10delta (deletion, cell growth assay) PMID:22252817
- med18 (mediator complex subunit Med18): med18delta (deletion, cell growth assay) PMID:23738021
- mlo3 (RNA-binding protein Mlo3): mlo3delta (deletion, cell growth assay) PMID:23738021
- mms1 (E3 ubiquitin ligase complex subunit Mms1): mms1delta (deletion, cell growth assay) PMID:23738021
- mrh5 (RNA helicase): mrh5delta (deletion, cell growth assay) PMID:22252817
- mug132 (protein Mug132): mug132delta (deletion, cell growth assay) PMID:21850271
- mug14 (adducin, involved in actin cytoskeleton organization): mug14delta (deletion, cell growth assay) PMID:22252817
- myo1 (myosin I myo1): myo1delta (deletion, cell growth assay) PMID:23738021
- ngg1 (SAGA complex subunit Ngg1/Ada3): ngg1delta (deletion, cell growth assay) PMID:22252817
- ogm1 (ER membrane protein O-mannosyltransferase Ogm1): ogm1delta (deletion, cell growth assay) PMID:23738021
- osh41 (oxysterol binding protein): osh41delta (deletion, cell growth assay) PMID:22252817
- pab1 (serine/threonine protein phosphatase PP2A regulatory subunit B-55 Pab1): pab1delta (deletion, cell growth assay) PMID:23738021
- pal1 (protein Pal1): pal1delta (deletion, cell growth assay) PMID:21850271; pal1delta (deletion, cell growth assay) PMID:22252817
- pck1 (protein kinase C (PKC)-like Pck1): pck1delta (deletion, cell growth assay) PMID:23738021
- pdc2 (topoisomerase II-associated deadenylation-dependent mRNA-decapping factor): pdc2delta (deletion, cell growth assay) PMID:23738021
- pds5 (sister chromatid cohesion factor Pds5): pds5delta (deletion, cell growth assay) PMID:22252817
- pek1 (MAP kinase kinase Pek1): pek1delta (deletion, cell growth assay) PMID:23738021
- pka1 (cAMP-dependent protein kinase catalytic subunit Pka1): pka1delta (deletion, cell growth assay) PMID:22252817
- pmk1 (MAP kinase Pmk1): pmk1delta (deletion, cell growth assay) PMID:23738021; pmk1delta (deletion, cell growth assay) PMID:17881729
- pms1 (MutL family mismatch-repair protein Pms1): pms1delta (deletion, cell growth assay) PMID:23738021
- png1 (chromatin modification-related protein): png1delta (deletion, cell growth assay) PMID:23738021
- ppb1 (calcium-dependent serine/threonine protein phosphatase calcineurin catalytic subunit Ppb1): ppb1delta (deletion, cell growth assay) PMID:17287531
- prw1 (histone chaperone, Clr6 and Rpd3L complex subunit Prw1): prw1delta (deletion, cell growth assay) PMID:23738021
- pub1 (HECT-type ubiquitin-protein ligase E3 Pub1): pub1delta (deletion, cell growth assay) PMID:22252817; pub1delta (deletion, cell growth assay) PMID:24454826
- puf2 (pumilio family RNA-binding protein Puf2): puf2delta (deletion, cell growth assay) PMID:22252817
- pvg2 (Golgi 4,6-pyruvylated galactose (PvGal) residue biosynthesis protein Pvg2): pvg2delta (deletion, cell growth assay) PMID:23738021
- pvg5 (Golgi 4,6-pyruvylated galactose (PvGal) residue biosynthesis protein Pvg5): pvg5delta (deletion, cell growth assay) PMID:23738021
- rad51 (RecA family recombinase RAD51): rad51delta (deletion, cell growth assay) PMID:22252817; rad51delta (deletion, cell growth assay) PMID:23738021
- rad54 (DNA repair protein): rad54delta (deletion, cell growth assay) PMID:22252817; rad54delta (deletion, cell growth assay) PMID:23738021
- raf2 (CLRC ubiquitin ligase complex subunit Raf2): raf2delta (deletion, cell growth assay) PMID:23738021
- rep2 (transcriptional activator MBF subunit Rep2): rep2delta (deletion, cell growth assay) PMID:22252817
- rga7 (Rho-type GTPase-activating protein Rga7): rga7delta (deletion, cell growth assay) PMID:21850271; rga7delta (deletion, cell growth assay) PMID:23738021
- rga8 (putatiRho-type GTPase-activating protein Rga8): rga8delta (deletion, cell growth assay) PMID:23738021
- rgf1 (RhoGEF family guanine nucleotide exchange factor Rgf1): rgf1delta (deletion, cell growth assay) PMID:23738021
- rho2 (Rho family GTPase Rho2): rho2delta (deletion, cell growth assay) PMID:22252817; rho2delta (deletion, cell growth assay) PMID:23738021
- rhp6 (ubiquitin-conjugating enzyme E2 2): rhp6delta (deletion, cell growth assay) PMID:23738021
- rkr1 (ubiquitin-protein ligase E3): rkr1delta (deletion, cell growth assay) PMID:22252817
- rnc1 (RNA-binding protein Rnc1): rnc1delta (deletion, cell growth assay) PMID:22252817
- rpl15 (60S ribosomal protein eL15): rpl15delta (deletion, cell growth assay) PMID:23738021
- rpl1702 (60S ribosomal protein uL22): rpl1702delta (deletion, cell growth assay) PMID:23738021
- rpl2001 (60S ribosomal protein eL20): rpl2001delta (deletion, cell growth assay) PMID:22252817; rpl2001delta (deletion, cell growth assay) PMID:23738021
- rpl3202 (60S ribosomal protein eL32): rpl3202delta (deletion, cell growth assay) PMID:22252817; rpl3202delta (deletion, cell growth assay) PMID:23738021
- rpl4301 (60S ribosomal protein eL43): rpl4301delta (deletion, cell growth assay) PMID:23738021
- rrp7 (rRNA processing protein Rrp7): rrp7delta (deletion, cell growth assay) PMID:23738021
- rtr1 (RNA polymerase II CTD phosphatase Rtr1): rtr1delta (deletion, cell growth assay) PMID:23738021
- rtt106 (histone H3.3 H4 heterotetramer chaperone Rtt106): rtt106delta (deletion, cell growth assay) PMID:23738021
- ryh1 (Rab family GTPase Ryh1): ryh1-i6 (unknown, Not assayed or wild type, cell growth assay) PMID:17287531; ryh1delta (deletion, cell growth assay) PMID:21850271
- sap18 (SAP128 family histone deacetylase complex subunit): sap18delta (deletion, cell growth assay) PMID:22252817
- sft1 (SNARE protein Sft1): sft1delta (deletion, cell growth assay) PMID:22252817
- sip1 (Pof6-interacting protein Sip1 AP-1 accessory protein): sip1delta (deletion, cell growth assay) PMID:22252817
- spo9 (ER farnesyl pyrophosphate synthetase Erg20): spo9delta (deletion, cell growth assay) PMID:22252817
- SPOM_SPAC57A10.08C (carboxylic ester hydrolase): SPAC57A10.08cdelta (deletion, cell growth assay) PMID:22252817
- SPOM_SPBC14F5.10C (ubiquitin-protein ligase E3): SPBC14F5.10cdelta (deletion, cell growth assay) PMID:22252817
- SPOM_SPCC825.01 (ATP-binding cassette protein): SPCC825.01delta (deletion, cell growth assay) PMID:23738021
- sst2 (AMSH-like ubiquitin-specific protease): sst2delta (deletion, cell growth assay) PMID:21850271
- ste20 (target of rapamycin complex 2 subunit ste20): ste20delta (deletion, cell growth assay) PMID:21850271
- tif310 (translation initiation factor eIF3j (p35)): tif310delta (deletion, cell growth assay) PMID:23738021
- trm112 (methyltransferase complex regulatory subunit Trm112): trm112delta (deletion, cell growth assay) PMID:23738021
- trp1322 (TRP-like ion channel protein): trp1322delta (deletion, cell growth assay) PMID:23738021
- trt1 (telomerase reverse transcriptase Trt1): trt1delta (deletion, cell growth assay) PMID:22252817; trt1delta (deletion, cell growth assay) PMID:23738021
- tsp0 (tspO-like protein): tsp0delta (deletion, cell growth assay) PMID:22252817
- tup12 (transcriptional corepressor Tup12): tup12delta (deletion, cell growth assay) PMID:23738021
- tyw1 (wybutosine biosynthesis protein Tyw1): tyw1delta (deletion, cell growth assay) PMID:23738021
- ubr1 (N-end-recognizing protein, UBR ubiquitin-protein ligase E3 Ubr1): ubr1delta (deletion, cell growth assay) PMID:21850271
- uge1 (UDP-glucose 4-epimerase Uge1): uge1delta (deletion, cell growth assay) PMID:22252817
- ugp1 (UTP-glucose-1-phosphate uridylyltransferase): ugp1delta (deletion, cell growth assay) PMID:22252817
- utp502 (ribonucleoprotein complex protein Utp502): utp502delta (deletion, cell growth assay) PMID:23738021
- vps1 (dynamin family protein Vps1): vps1delta (deletion, cell growth assay) PMID:22252817
- vps1302 (lipid transfer protein): vps1302delta (deletion, cell growth assay) PMID:21850271
- vps45 (vacuolar sorting protein Vps45): vps45delta (deletion, cell growth assay) PMID:21850271; vps45delta (deletion, cell growth assay) PMID:22252817; vps45delta (deletion, cell growth assay) PMID:17287531
- yam8 (plasma membrane stretch-activated calcium ion channel Yam8): yam8delta (deletion, cell growth assay) PMID:23738021
- yar1 (ribosome biogenesis protein Yar1): yar1delta (deletion, cell growth assay) PMID:23738021
- yox1 (MBF complex corepressor Yox1): yox1delta (deletion, cell growth assay) PMID:22252817; yox1delta (deletion, cell growth assay) PMID:23738021
- ypa1 (type 2A protein phosphatase regulator): ypa1delta (deletion, cell growth assay) PMID:22252817
- ypt3 (Rab11 family GTPase Ypt3): ypt3-i5 (unknown, Not assayed or wild type, cell growth assay) PMID:17287531
